# negative regulation of oligodendrocyte differentiation

Organism: Homo sapiens
Source: Harmonizome dataset GO Biological Process Annotations 2025
Set type: biological process
Association: gene-biological process associations from curated gene annotations
Measurement: association by literature curation

Any process that stops, prevents, or reduces the frequency, rate or extent of oligodendrocyte differentiation. (Gene Ontology, GO_0048715)

Genes (7):
DAAM2, DRD3, HES5, LOC102724023, NF1, NOTCH1, TMEM98

Link: http://amigo.geneontology.org/amigo/term/GO:0048715
